Organism: Homo sapiens
Source: Rat Genome Database disease ontology annotations
Evidence codes: IAGP association of genotype and phenotype

Genes annotated directly (1):
- SVBP (small vasohibin binding protein): IAGP from ClinVar; IAGP from OMIM; IAGP from ClinVar PMID:25741868

Disease: NEURODEVELOPMENTAL DISORDER WITH ATAXIA, HYPOTONIA, AND MICROCEPHALY
An autosomal recessive neurodevelopmental disorder characterized by intellectual disability, microcephaly, ataxia, and muscular hypotonia.
Identifier: DOID:9008370
Synonyms: Iqbal neurodevelopmental syndrome; NEDAHM; NEDIQB
Parent terms: is a intellectual disability; is a microcephaly; is a Neurodevelopmental Disorders; is a Ataxia; is a Muscle Hypotonia
